GO term: response to ketone
Species: Macaca mulatta
Database: Gene Ontology annotations
Description: A response that results in a state of tolerance to ketone.
Identifier: GO:1901654
Parent terms: is a response to oxygen-containing compound
Child terms with annotated genes: response to progesterone (10); response to vitamin K (3); response to testosterone (4); response to prostaglandin E (15); response to cortisol (3); response to methylglyoxal (5); response to dexamethasone (5); response to prostaglandin D (5); response to rapamycin (2); response to fenofibrate (1); cellular response to ketone (41); response to dehydroepiandrosterone (1); response to 11-deoxycorticosterone (1); response to aldosterone (3); response to forskolin (7); response to phorbol 13-acetate 12-myristate (3)
Aspect: biological process
Evidence codes: IEA electronic annotation

Genes annotated directly (1):
- NR3C1 (nuclear receptor subfamily 3 group C member 1): involved in, IEA

Further genes annotated to more specific terms (64):
NR1H3 ANKRD13C GATD1 WNK4 CCL21 UBE3A PCK1 AARD PTGER1 SLC5A5 LOC694289 TGFB3 HAGHL PTGER4 CASP9 POSTN SFRP1 ADAM15 SLIT3 TGFBR3 LOC711440 CCL19 GNAQ PARK7 NKX3-1
TGFB1 TNFSF4 CCR7 ADCY3 SLIT2 GNAI1 GAS6 PTGFR KLF9 SCN11A STK39 ABCB4 ABHD2 MAP4K1 ADCY6 GOLPH3 PCK2 ADCY5 AKAP8 SPHK2 PNKD AKR1C1 TFAP4 AHR PTGER2
BGLAP LARP1 PTGDR WBP2 HAGH A0A1D5RF97 CREB1 SPP1 VPS54 CFTR SLC12A3 TGFB2 AR YAP1
